positive regulation of neuron apoptotic process (GO:0043525)
Mus musculus, miEAA, GO Annotations indirect mature

microRNAs (194):
mmu-let-7b-5p mmu-let-7e-5p mmu-miR-103-3p mmu-miR-106a-5p mmu-miR-106b-5p mmu-miR-10a-5p mmu-miR-1187 mmu-miR-1188-5p mmu-miR-1192 mmu-miR-1195 mmu-miR-1197-3p mmu-miR-1198-5p mmu-miR-1199-5p mmu-miR-122-5p mmu-miR-1224-5p mmu-miR-124-3p mmu-miR-1258-5p mmu-miR-125a-3p mmu-miR-125b-5p mmu-miR-1264-3p mmu-miR-128-3p mmu-miR-129-5p mmu-miR-133a-3p mmu-miR-133b-3p mmu-miR-135a-5p
mmu-miR-136-5p mmu-miR-137-3p mmu-miR-138-5p mmu-miR-139-5p mmu-miR-140-5p mmu-miR-141-3p mmu-miR-142a-5p mmu-miR-143-3p mmu-miR-145a-5p mmu-miR-149-5p mmu-miR-150-5p mmu-miR-155-5p mmu-miR-15a-5p mmu-miR-16-5p mmu-miR-17-3p mmu-miR-17-5p mmu-miR-181a-5p mmu-miR-181b-5p mmu-miR-185-5p mmu-miR-186-5p mmu-miR-1897-5p mmu-miR-1941-5p mmu-miR-1955-3p mmu-miR-195a-5p mmu-miR-1970
mmu-miR-199a-5p mmu-miR-19a-3p mmu-miR-19b-3p mmu-miR-1a-3p mmu-miR-1b-5p mmu-miR-200a-3p mmu-miR-200b-3p mmu-miR-200c-3p mmu-miR-203-3p mmu-miR-203-5p mmu-miR-204-5p mmu-miR-205-5p mmu-miR-206-3p mmu-miR-20a-5p mmu-miR-211-5p mmu-miR-2136 mmu-miR-21a-5p mmu-miR-22-3p mmu-miR-223-3p mmu-miR-23a-3p mmu-miR-23b-3p mmu-miR-24-3p mmu-miR-26a-5p mmu-miR-27a-3p mmu-miR-28b
mmu-miR-28c mmu-miR-290a-5p mmu-miR-292a-5p mmu-miR-296-3p mmu-miR-298-5p mmu-miR-29a-3p mmu-miR-29b-3p mmu-miR-29c-3p mmu-miR-301b-3p mmu-miR-3057-5p mmu-miR-3069-3p mmu-miR-3071-5p mmu-miR-3082-5p mmu-miR-3084-3p mmu-miR-3089-5p mmu-miR-3093-3p mmu-miR-3095-3p mmu-miR-3098-3p mmu-miR-30e-5p mmu-miR-31-5p mmu-miR-3100-3p mmu-miR-3101-5p mmu-miR-324-3p mmu-miR-328-3p mmu-miR-329-3p
mmu-miR-330-5p mmu-miR-335-3p mmu-miR-338-5p mmu-miR-339-5p mmu-miR-340-5p mmu-miR-342-3p mmu-miR-343 mmu-miR-344-3p mmu-miR-344b-3p mmu-miR-344c-3p mmu-miR-345-3p mmu-miR-346-5p mmu-miR-3473c mmu-miR-34a-5p mmu-miR-34b-5p mmu-miR-34c-5p mmu-miR-351-5p mmu-miR-3572-3p mmu-miR-362-3p mmu-miR-362-5p mmu-miR-363-5p mmu-miR-377-3p mmu-miR-381-3p mmu-miR-384-3p mmu-miR-3970
mmu-miR-425-5p mmu-miR-434-3p mmu-miR-449a-5p mmu-miR-449b mmu-miR-449c-5p mmu-miR-451a mmu-miR-465a-5p mmu-miR-465b-5p mmu-miR-465c-5p mmu-miR-466a-5p mmu-miR-466d-5p mmu-miR-466e-5p mmu-miR-466f-3p mmu-miR-466f-5p mmu-miR-466i-3p mmu-miR-466i-5p mmu-miR-466k mmu-miR-466l-5p mmu-miR-466m-3p mmu-miR-466o-3p mmu-miR-466p-5p mmu-miR-466q mmu-miR-467a-5p mmu-miR-467f mmu-miR-495-3p
mmu-miR-500-3p mmu-miR-501-3p mmu-miR-503-5p mmu-miR-5107-5p mmu-miR-511-3p mmu-miR-511-5p mmu-miR-5130 mmu-miR-5135 mmu-miR-539-3p mmu-miR-541-5p mmu-miR-542-3p mmu-miR-5626-3p mmu-miR-599 mmu-miR-654-3p mmu-miR-665-3p mmu-miR-668-3p mmu-miR-669c-3p mmu-miR-669d-5p mmu-miR-669f-3p mmu-miR-672-3p mmu-miR-680 mmu-miR-683 mmu-miR-686 mmu-miR-690 mmu-miR-692
mmu-miR-694 mmu-miR-6998-3p mmu-miR-7018-5p mmu-miR-7025-5p mmu-miR-704 mmu-miR-706 mmu-miR-709 mmu-miR-7220-5p mmu-miR-743a-3p mmu-miR-743b-3p mmu-miR-7578 mmu-miR-758-3p mmu-miR-7b-5p mmu-miR-804 mmu-miR-874-3p mmu-miR-878-5p mmu-miR-9-5p mmu-miR-92a-2-5p mmu-miR-92a-3p
